# VHL

Organism: Homo sapiens
Source: Enrichr library BioPlex 2017
Set type: proteins that physically interact with the named protein or belong to its complex
Resource: http://bioplex.hms.harvard.edu/

Genes (23):
CHIT1, COL9A1, HIF1A, ATF7IP, C1QTNF2, ELOB, ACTBL2, ASTL, ELOC, KNG1, CER1, TAFA3, BCL2L14, INHBE, UTRN, SETDB1, C1QL4, KIRREL2, C1QB, OXT, ARL14EP, CUL2, AVP
